Organism: Rattus norvegicus
Source: miEAA, miRBase Seed family mature

microRNAs (1):
- rno-miR-1839-3p

microRNA set: GACCUAC
